Parkinsonism with favorable response to dopaminergic medication
Homo sapiens, Human Phenotype Ontology gene annotations

Parkinsonism is a clinical syndrome that is a feature of a number of different diseases, including Parkinson disease itself, other neurodegenerative diseases such as progressive supranuclear palsy, and as a side-effect of some neuroleptic medications. Some but not all individuals with Parkinsonism show responsiveness to dopaminergic medication defined as a substantial reduction of amelioration of the component signs of Parkinsonism (including mainly tremor, bradykinesia, rigidity, and postural instability) upon administration of dopaminergic medication.

Identifier: HP:0002548
Synonyms: Parkinsonism with favourable response to dopaminergic medication
Parent terms: is a Parkinsonism

Genes with this phenotype in their diseases (32):
- EPG5 (ectopic P-granules 5 autophagy tethering factor): neurodevelopmental disorder with parkinsonism or other movement abnormalities (OMIM:621506, 7/7)
- UQCRC1 (ubiquinol-cytochrome c reductase core protein 1): parkinsonism with polyneuropathy (OMIM:619279, 8/8)
- ATP13A2 (ATPase cation transporting 13A2): Kufor-Rakeb syndrome (OMIM:606693); CLN12 disease (ORPHA:314632, frequent)
- TK2 (thymidine kinase 2): Autosomal recessive progressive external ophthalmoplegia (ORPHA:254886, occasional)
- SNCA (synuclein alpha): Hereditary late-onset Parkinson disease (ORPHA:411602, frequent)
- PLA2G6 (phospholipase A2 group VI): PLA2G6-related neurodegeneration, adult-onset (ORPHA:199351, frequent)
- PTPA (protein phosphatase 2 phosphatase activator): Parkinson's disease 25 (OMIM:620482, 4/4)
- GCH1 (GTP cyclohydrolase 1): dystonia 5 (OMIM:128230, 4/4)
- TH (tyrosine hydroxylase): TH-deficient dopa-responsive dystonia (OMIM:605407)
- FBXO7 (F-box protein 7): parkinsonian-pyramidal syndrome (OMIM:260300, 2/2)
- ATP7B (ATPase copper transporting beta): Wilson disease (OMIM:277900, 1/1)
- RAB32 (RAB32, member RAS oncogene family): Parkinson disease 26, autosomal dominant, susceptibility to (OMIM:620923, 28/28)
- CHCHD2 (coiled-coil-helix-coiled-coil-helix domain containing 2): Parkinson disease 22, autosomal dominant (OMIM:616710, 8/12)
- TAF1 (TATA-box binding protein associated factor 1): X-linked dystonia-parkinsonism (ORPHA:53351, frequent); X-linked dystonia-parkinsonism (OMIM:314250)
- RRM1 (ribonucleotide reductase catalytic subunit M1): Autosomal recessive progressive external ophthalmoplegia (ORPHA:254886, occasional)
- RAB3A (RAB3A, member RAS oncogene family): Spinocerebellar ataxia 52 (OMIM:621535, 3/3)
- RAB39B (RAB39B, member RAS oncogene family): early-onset parkinsonism-intellectual disability syndrome (OMIM:311510, 6/6)
- MAPT (microtubule associated protein tau): Classic progressive supranuclear palsy syndrome (ORPHA:240071, occasional); Progressive supranuclear palsy-predominant parkinsonism syndrome (ORPHA:240085, very frequent); Progressive supranuclear palsy-corticobasal syndrome (ORPHA:240103, occasional)
- POLG (DNA polymerase gamma, catalytic subunit): progressive external ophthalmoplegia with mitochondrial DNA deletions, autosomal dominant 1 (OMIM:157640); Autosomal recessive progressive external ophthalmoplegia (ORPHA:254886, occasional)
- LRRK2 (leucine rich repeat kinase 2): autosomal dominant Parkinson disease 8 (OMIM:607060); Hereditary late-onset Parkinson disease (ORPHA:411602, frequent)
- PDE10A (phosphodiesterase 10A): Childhood-onset benign chorea with striatal involvement (ORPHA:494541, occasional)
- GBA1 (glucosylceramidase beta 1): Hereditary late-onset Parkinson disease (ORPHA:411602, frequent)
- PARK7 (Parkinsonism associated deglycase): autosomal recessive early-onset Parkinson disease 7 (OMIM:606324, 4/4)
- UCHL1 (ubiquitin C-terminal hydrolase L1): Parkinson disease 5, autosomal dominant, susceptibility to (OMIM:613643)
- VPS35 (VPS35 retromer complex component): Hereditary late-onset Parkinson disease (ORPHA:411602, frequent)
- DNAJC13 (DnaJ heat shock protein family (Hsp40) member C13): Hereditary late-onset Parkinson disease (ORPHA:411602, frequent)
- GIGYF2 (GRB10 interacting GYF protein 2): Parkinson disease 11, autosomal dominant, susceptibility to (OMIM:607688); Hereditary late-onset Parkinson disease (ORPHA:411602, frequent)
- PSAP (prosaposin): Parkinson disease 24, autosomal dominant, susceptibility to (OMIM:619491, 6/6)
- EIF4G1 (eukaryotic translation initiation factor 4 gamma 1): Hereditary late-onset Parkinson disease (ORPHA:411602, frequent)
- TOP3A (DNA topoisomerase III alpha): Autosomal recessive progressive external ophthalmoplegia (ORPHA:254886, occasional)
- HTRA2 (HtrA serine peptidase 2): Parkinson's Disease 13 (OMIM:610297)
- VPS13C (vacuolar protein sorting 13 homolog C): autosomal recessive early-onset Parkinson disease 23 (OMIM:616840, 3/3)
